GO term: lamellipodium assembly
Species: Caenorhabditis elegans
Database: Gene Ontology annotations
Description: Formation of a lamellipodium, a thin sheetlike extension of the surface of a migrating cell.
Identifier: GO:0030032
Synonyms: lamellipodium biosynthesis; lamellipodium formation
Parent terms: is a lamellipodium organization; is a plasma membrane bounded cell projection assembly
Aspect: biological process
Evidence codes: IBA biological aspect of ancestor; IMP mutant phenotype

Genes annotated directly (2):
- mig-10 (Abnormal cell migration protein 10): involved in, IMP PMID:16563765
- unc-115 (Actin-binding lim zn-finger protein limatin involved in axon guidance): involved in, IBA
